# Spondyloepimetaphyseal dysplasia, matrilin-3 type ORPHA:156728

Organism: Homo sapiens
Source: Enrichr library Orphanet Augmented 2021
Set type: genes associated with a disease
Resource: http://www.orphadata.org/

Genes (101):
- SEMA3F (semaphorin 3F)
- LAMB2 (laminin subunit beta 2)
- SNX7 (sorting nexin 7)
- SH3D19 (SH3 domain containing 19)
- TSPAN6 (tetraspanin 6)
- GPC1 (glypican 1)
- TEAD2 (TEA domain transcription factor 2)
- S100A16 (S100 calcium binding protein A16)
- TRAM1L1 (translocation associated membrane protein 1 like 1)
- TEAD3 (TEA domain transcription factor 3)
- ANTXR1 (ANTXR cell adhesion molecule 1)
- SERPINH1 (serpin family H member 1)
- CDR2L (cerebellar degeneration related protein 2 like)
- BCAR1 (BCAR1 scaffold protein, Cas family member)
- TJP1 (tight junction protein 1)
- RHBDF1 (rhomboid 5 homolog 1)
- TMEM132A (transmembrane protein 132A)
- ITGB5 (integrin subunit beta 5)
- FIGN (fidgetin, microtubule severing factor)
- RAI14 (retinoic acid induced 14)
- KIRREL1 (kirre like nephrin family adhesion molecule 1)
- PTPN21 (protein tyrosine phosphatase non-receptor type 21)
- DCBLD2 (discoidin, CUB and LCCL domain containing 2)
- FAT1 (FAT atypical cadherin 1)
- SERTAD4 (SERTA domain containing 4)
- PPIC (peptidylprolyl isomerase C)
- CHST3 (carbohydrate sulfotransferase 3)
- PTPRF (protein tyrosine phosphatase receptor type F)
- GPR176 (G protein-coupled receptor 176)
- MPDZ (multiple PDZ domain crumbs cell polarity complex component)
- TUBB3 (tubulin beta 3 class III)
- DAG1 (dystroglycan 1)
- SEPTIN10 (septin 10)
- PACSIN3 (protein kinase C and casein kinase substrate in neurons 3)
- CCN2 (cellular communication network factor 2)
- SH3BP4 (SH3 domain binding protein 4)
- AJUBA (ajuba LIM protein)
- DOCK1 (dedicator of cytokinesis 1)
- FERMT2 (FERM domain containing kindlin 2)
- FN1 (fibronectin 1)
- LRIG3 (leucine rich repeats and immunoglobulin like domains 3)
- TRNP1 (TMF1 regulated nuclear protein 1)
- NR2F2 (nuclear receptor subfamily 2 group F member 2)
- PLS3 (plastin 3)
- MFAP2 (microfibril associated protein 2)
- AADAT (aminoadipate aminotransferase)
- EPHA2 (EPH receptor A2)
- CCND1 (cyclin D1)
- OBSL1 (obscurin like cytoskeletal adaptor 1)
- WWTR1 (WW domain containing transcription regulator 1)
- LAMC1 (laminin subunit gamma 1)
- TEAD4 (TEA domain transcription factor 4)
- TPM1 (tropomyosin 1)
- CD276 (CD276 molecule)
- EGFR (epidermal growth factor receptor)
- SMARCA1 (SNF2 related chromatin remodeling ATPase 1)
- SEZ6L2 (seizure related 6 homolog like 2)
- NCKAP1 (NCK associated protein 1)
- LAMB1 (laminin subunit beta 1)
- PLOD2 (procollagen-lysine,2-oxoglutarate 5-dioxygenase 2)
- PARVA (parvin alpha)
- P3H4 (prolyl 3-hydroxylase family member 4 (inactive))
- PTPN14 (protein tyrosine phosphatase non-receptor type 14)
- TEAD1 (TEA domain transcription factor 1)
- GPC6 (glypican 6)
- DDAH1 (dimethylarginine dimethylaminohydrolase 1)
- ARSJ (arylsulfatase family member J)
- NUAK1 (NUAK family kinase 1)
- FKBP10 (FKBP prolyl isomerase 10)
- PRTG (protogenin)
- YAP1 (Yes1 associated transcriptional regulator)
- PCGF2 (polycomb group ring finger 2)
- CCN1 (cellular communication network factor 1)
- FKBP9 (FKBP prolyl isomerase 9)
- SYDE1 (synapse defective Rho GTPase activating protein 1)
- COL12A1 (collagen type XII alpha 1 chain)
- TPBG (trophoblast glycoprotein)
- FJX1 (four-jointed box kinase 1)
- MYO1B (myosin IB)
- SCARA3 (scavenger receptor class A member 3)
- LARP6 (La ribonucleoprotein 6, translational regulator)
- PFN2 (profilin 2)
- DAB2IP (DAB2 interacting protein)
- TENM3 (teneurin transmembrane protein 3)
- MATN3 (matrilin 3)
- DKK1 (dickkopf Wnt signaling pathway inhibitor 1)
- CAP2 (cyclase associated actin cytoskeleton regulatory protein 2)
- GPX8 (glutathione peroxidase 8 (putative))
- RBFOX2 (RNA binding fox-1 homolog 2)
- CTTN (cortactin)
- COL4A5 (collagen type IV alpha 5 chain)
- STC2 (stanniocalcin 2)
- FRMD6 (FERM domain containing 6)
- CALU (calumenin)
- AMOTL2 (angiomotin like 2)
- ENAH (ENAH actin regulator)
- ERRFI1 (ERBB receptor feedback inhibitor 1)
- P4HA2 (prolyl 4-hydroxylase subunit alpha 2)
- LYPD6 (LY6/PLAUR domain containing 6)
- GNG12 (G protein subunit gamma 12)
- RND3 (Rho family GTPase 3)
